# CACNA1H

Organism: Homo sapiens
Source: Harmonizome dataset Pathway Commons Protein-Protein Interactions
Set type: interacting protein
Association: protein-protein associations from low-throughput or high-throughput protein-protein interaction data
Measurement: association by data aggregation

calcium channel, voltage-dependent, T type, alpha 1H subunit. This gene encodes a T-type member of the alpha-1 subunit family, a protein in the voltage-dependent calcium channel complex. Calcium channels mediate the influx of calcium ions into the cell upon membrane polarization and consist of a complex of alpha-1, alpha-2/delta, beta, and gamma subunits in a 1:1:1:1 ratio. The alpha-1 subunit has 24 transmembrane segments and forms the pore through which ions pass into the cell. There are multiple isoforms of each of the proteins in the complex, either encoded by different genes or the result of alternative splicing of transcripts. Alternate transcriptional splice variants, encoding different isoforms, have been characterized for the gene described here. Studies suggest certain mutations in this gene lead to childhood absence epilepsy (CAE). [provided by RefSeq, Jul 2008] (NCBI Entrez Gene Database, 8912)

Genes (13):
PRKACA, GNG2, KDM5B, ESYT2, WDR81, B2M, MAPK15, KLHL1, LTF, RBM14, PPP3CB, MAPK12, KCNMA1

Link: http://www.ncbi.nlm.nih.gov/gene/8912
